Na(+)/Cl(-) betaine/GABA transporter (SLC6A12)
Therapeutic Target Database, literature-reported target

Gene: SLC6A12
Synonyms: Solute carrier family 6 member 12; Sodium- and chloride-dependent betaine transporter; BGT-1
Function: Transports betaine and GABA. May have a role in regulation of GABAergic transmission in the brain through the reuptake of GABA into presynaptic terminals, as well as in osmotic regulation.

Drugs by highest clinical status
Investigative: NNC052090 (inhibitor); LU32-176B (inhibitor); (R/S) EF-1500 (inhibitor); (R)-EF-1520 (inhibitor); (S)-EF-1520 (inhibitor)
